Organism: Homo sapiens
Source: DisGeNET, all sources
Class: Neoplastic Process

Score 0.3 or more (111):
MTOR, MDM4, PTK2, BRD2, EGFR, IDH1, PIK3CA, APC, BMI1, CHI3L1, CTSB, EGF, FN1, H3-3A, HIF1A, IDH2, IL1B, CXCL8, MET, MGMT, MMP2, MMP9, MYC, NOTCH1, PDGFRA,
MAPK8, TERT, TP53BP1, VEGFA, TNFSF10, PROM1, IL2, PRKCA, ATRX, CDK2, H2AX, NF1, NOTCH2, PRKN, AKT3, CDK6, GDNF, CTSK, PIK3R1, TGM2, WT1, RECK, JAG1, RUNX1, RUNX3,
FAT1, PRKCB, NDRG1, STAG2, CD9, HES1, PIM1, PML, LZTR1, HEY1, BRD4, ERN1, GSTT1, H3C2, BHLHE40, TES, POLK, SRRT, BCHE, CDK3, CSTB, DUSP6, FOSL2, JAG2, NOTCH3,
RPS6KA3, LTBP4, SUZ12, HSPB8, NLK, SIK1, SEPTIN14, CCNH, CSTA, CTNND2, EPHB6, GRIK2, GUCY2F, IFNA2, INSRR, IRAK1, PDK2, SRPK2, MAPKAPK3, DYRK2, NCOR1, PRKD3, ZBTB7A, TRIM33, STYK1,
LRRC59, CDC42BPG, TRIB3, TRMT11, PINK1, TMEM135, MACIR, TAF1L, DEUP1, STKLD1, SLC22A10

Score 0.1 to 0.3 (187):
ERBB2, MSH6, MLH1, TP53, MSH2, PMS2, KRAS, RTEL1, CCDC26, TGFBR2, BRCA2, DNMT3A, SSBP2, RPS20, POLR3B, CDKN2B-AS1, ACTB, PARP1, AKT1, ALK, ANGPT1, ARR3, ATM, AXL, BAX,
CCND1, BCL2, BMPR1A, BRAF, TSPO, CA9, CASP3, CASP8, CASR, CAV1, CCK, CD34, CD44, CDK4, CDKN1A, CDKN1B, CDKN2A, CDKN2B, COL11A2, CRK, MAPK14, CSF2, CTNNB1, CXADR, E2F1,
EPHA2, EPHB2, EZH2, F3, FGF2, FGFR1, FOXM1, FLT3LG, GABPA, GFAP, GJA1, GLI1, H3-3B, HGF, HMGB1, HSPA4, HSP90AA1, TNC, IFNB1, IFNG, IGF1, IGFBP2, IL4, IL4R, IL6,
IL13, IL13RA2, KDR, LGALS1, LIG4, EPCAM, SMAD2, MCL1, MDM2, MKI67, MMP14, ABCC1, MSH3, MSI1, MT-CO2, NFE2L2, PDCD1, PDGFRB, ABCB1, PIK3CB, PIK3CD, PIK3CG, PKM, PLAU, PLK1,
PMS1, POU5F1, PPARA, PRKAR1A, MAPK1, MAPK3, PTEN, PTGS2, PTN, PTPN11, RAC1, RAD51, RELA, ROS1, CCL2, CXCL12, SLC2A1, SOX2, SPG7, SPP1, STAT1, STAT3, AURKA, ZEB1, TGFB1,
TGFB2, TNF, VIM, WNT5A, CXCR4, AIMP2, HMGA2, TNFRSF10B, MBD2, GRAP2, ABCG2, GDF15, NR1I3, HDAC6, TRIM13, OLIG2, YAP1, PRMT5, CIB1, AHSA1, NES, FAN1, TBC1D9, SIRT1, SLC16A8,
RNF19A, POLDIP2, MLH3, PDCD4, SETD2, CD274, TNFRSF12A, HEATR3, RAVER2, SLC12A9, ACKR3, MIB1, SEMA4A, RHBDF1, WNK1, COL18A1, SLX4, AZIN2, GSC, GADL1, MIR10B, MIR137, MIR145, MIR203A, MIR21,
MIR221, MIR34A, XRCC6P5, POU5F1P3, POU5F1P4, CXADRP1, HOTAIR, RTEL1-TNFRSF6B, MIR4300HG, MTCO2P12, LOC110806263, H3P10

Score below 0.1, mostly text-mined (2899):
AKT2, ANXA2, APEX1, FAS, AQP4, CD47, CDK1, CCN2, DNMT1, FOXO3, FLT1, GSK3B, HSPB1, HTC2, MRC1, MYCN, MAP2K7, STAT5B, SYT1, THBS1, TXN, BECN1, NRP1, HDAC9, KLRK1,
GORASP1, MIR222, KLRC4-KLRK1, AHR, APOE, KLF6, EPO, PTK2B, FOXO1, HSPA5, HSPB2, ICAM1, IGF1R, IL1A, IDO1, ITGA5, PPARG, WEE1, NR1I2, HSPB3, SOCS3, TACC3, LILRB1, RALBP1, ATF5,
GLS2, NANOG, MALAT1, MIR139, MIR210, ADM, ANGPT2, CASP9, CTSL, DECR1, EDNRA, ELAVL2, EPAS1, FOLH1, GLS, GSN, HDAC1, HLA-A, IFNA1, IFNA13, JUN, KIT, MMP1, P4HB, SERPINE1,
PAX6, PCNA, SLC16A1, SMN1, SMN2, SOAT1, SOX9, TGFA, TIMP1, TLR4, VDAC1, ABCC3, RIPK1, CD163, MELK, IL24, KDM1A, SMUG1, TMED7, SESN2, MTDH, TICAM2, LINC01194, MIR326, MIR340,
TMED7-TICAM2, ADRA1A, ADRA2B, ALB, XIAP, FASLG, STS, ASCL1, ASL, BRCA1, BRS3, CD40, CDC42, CEBPB, CMA1, CREB1, CSPG4, CTLA4, DMBT1, ATN1, EDN1, EGR1, EPHA3, ERBB3, ESR2,
F2R, FGFR3, FOS, FOSB, GPR42, HMGA1, HMOX1, HSPA1A, HSPA1B, IFI27, CCN1, IL10, ILK, ITGAV, JAK2, LGALS3, SMAD3, MIF, MXI1, NT5E, NTRK1, OSM, PECAM1, PLG, POLD1,
PRNP, PSMD9, RAF1, REST, ROCK1, RRM2, CCL5, SGK1, SNAI1, SPARC, SRC, SSTR4, STAT5A, TACR1, TAFAZZIN, TFRC, TIMP2, TP73, TTK, UQCRFS1, TFPI2, CFLAR, ARHGEF7, SPHK1, SQSTM1,
LPAR2, KLF4, CCNO, ZNRD2, POSTN, CXCR6, DCTN6, LRIG1, MCAT, MCTS1, ADGRE2, AJAP1, CD276, BCL2L12, DNER, MIR155, MIR182, MIR29A, MIR7-1, MIR7-2, MIR7-3, MIR338, COMMD3-BMI1, H3P23, ADARB1,
ALDH1A3, APRT, ASAH1, BDNF, CALR, CAPG, CCNB1, CD68, ADGRE5, CDC20, CLIC1, CCR5, COX8A, DRD2, EPHA1, FABP7, EFEMP1, FOXG1, HK2, HSF1, IDUA, IGFBP3, IGFBP7, JUNB, JUND,
L1CAM, LAMC2, MAOB, MFAP1, NUCLEOLIN, NF2, NFKB1, NTSR1, PAEP, PRKAA1, PRKAA2, PRKAB1, PTPRZ1, PVR, RPS27, SATB1, SLC12A2, SNAI2, SP1, SREBF1, STAT6, TAC1, TOP1, TOP2A, TWIST1,
VCAM1, FOSL1, SLC7A5, SLC16A4, SLC16A3, ATG5, BAG3, LRIG2, TUBB3, HPSE, DSTN, NUDT21, PTPRT, FSTL1, WWTR1, BBC3, DKK3, HPGDS, EEF2K, IL22, TLR9, TRPM7, PBK, NDRG2, SEMA6A,
GOLPH3, SLC52A2, LIN28A, HAVCR2, WNT3A, PRRT2, PWAR1, MPEG1, MIR134, MIR141, MIR146A, MIR148A, MIR195, MIR223, MIR29B1, MIR31, MIR146B, MIR181D, MAGED4, LINC01672, SERPINA3, ADARB2, AIF1, ALOX5, ANG,
ANXA5, BIRC3, APP, ADGRB1, BCAT1, BSG, KLF9, BTK, BUB1, BUB1B, DDR1, CALCR, CD151, CEACAM5, CHEK1, CRYAB, DCX, DUSP1, ELK1, EMP1, EMP2, ERCC1, FCGR2B, GAPDH, GLB1,
GLI2, GLUL, GRIA1, GSTP1, HLA-G, HMMR, HOXA9, IL2RA, CXCR1, IL17A, CXCL10, KPNA2, LEP, LIMK1, LOX, MARCKS, MDK, MMP3, NCAM1, NEFL, NFKBIA, NOS2, NPM1, NTS, NUP98,
PDGFB, PDK1, PFKFB3, PGR, PIN1, PLAUR, PTPA, PRKCI, PRKDC, PTPRD, RBL2, RNASE3, S100B, SH3GL2, SKP2, SLC22A3, SOD2, TM7SF2, TNFRSF1A, VEGFC, VTN, TUSC3, USP9X, LGR5, SOCS1,
IL18R1, LGI1, IKBKE, HDAC4, USP15, BCL2L11, EBI3, MERTK, MRPL28, PDPN, SPINT2, SUB1, WIF1, NT5C2, SIRT3, KCNH4, SLC7A11, LAT, NXT1, NOX4, FOXP3, LEF1, TRPV2, GDE1, WWOX,
DLL4, RMDN3, TNFRSF19, SPHK2, GAS5, TRPM8, MUL1, TET1, MAGED4B, BEX2, KCNH8, SLCO6A1, CD109, PDIK1L, CBLL2, CAVIN1, MACC1, GSTK1, MIR100, MIR143, MIR144, MIR149, MIR181C, MIR219A1, MIR296,
MIR29B2, MIR17HG, MIR485, MNX1-AS1, H3P9, A1BG, ABL1, ADAM10, ALDH1A1, AMELX, ANXA7, APAF1, AR, AREG, RND3, ARRB1, ASS1, ATF4, ATR, BCL2L2, BCL6, BMP2, BMP4, BMP7, BNIP3,
CA12, CALM1, CALM2, CALM3, CASP1, CCND2, CCND3, CD70, SEPTIN7, CDH11, CDKN2C, CNR1, COL3A1, CPOX, CRP, CSF1R, CSF3, CYP27B1, DGKA, DAXX, DCT, DHCR24, NQO1, DSC3, EIF4EBP1,
MARK2, EMP3, EMX2, ENG, ERBB4, ESRRB, FDPS, FGFR4, VEGFD, FKBP4, FUS, GAS1, GATA4, GATA6, GBP1, GHRH, GNRHR, CXCR3, GRIA2, GRN, GRP, GRPR, HK1, HLA-C, IKBKB,
CXCR2, ING1, INPPL1, ITGA6, IRS1, ITGAM, KCNH2, LDLR, MMP12, MSN, MST1, MTAP, MTHFR, MTTP, NEDD9, NFATC2, NRAS, SLC67A1, PAK1, ENPP1, PGF, PGK1, POLE, PPP1R1A, PROX1,
LGMN, PTBP1, RET, ROBO1, RPS6, S100A1, S100A4, S100A10, SDCBP, SELP, SKI, SLC2A3, SMARCB1, SOD1, SOS1, SOX4, SOX11, ST13, STC1, STIM1, ADAM17, TEAD1, TEK, TEP1, TF,
TGFBI, TIMP3, TNFAIP3, TRAF2, TRPM2, TSC1, TYMS, USP1, VDR, TRPV1, XIST, XRCC3, YY1, SEMA3B, TFEB, KMT2D, TAM, FZD7, EIF3B, TRADD, KAT2B, APLN, OSMR, AIMP1, NHERF1,
COX5A, NTN1, GGPS1, WTAP, KMT2B, ZEB2, ABCB6, NAMPT, TRIM28, TRIM3, KHDRBS1, FGL2, CHEK2, PDCD10, OIP5, MYT1L, KDM6B, PHLDB1, DICER1, CBX7, CDK20, CORO1C, NOC2L, SGSM3, PYCARD,
NOP53, ASCC1, EXOSC3, GAL, ANGPTL4, PHF20, RNF138, MPC1, XAF1, TET2, ALKBH5, FBXW7, METTL3, LINC00470, TIGAR, GOPC, MRTFA, NGB, IL21, NTN4, LRRC4, FTO, FSD1, PDCD1LG2, TRIM8,
ARHGAP24, FSD1L, TCHP, ORAI1, ATP23, MIR155HG, LRIG3, HOXA11-AS, SLC9A9, MIR106A, MIR10A, MIR125A, MIR126, MIR142, MIR154, MIR18A, MIR183, MIR186, MIR197, MIR205, MIR224, MIR27A, MIR299, MIR135B, MIR330,
MIR331, MIR370, MIR196B, MIR451A, MIR454, TMC6, MNS16A, H3P40, ABCA1, ACACA, ASIC1, ACTC1, ACTG1, ACTG2, ACTN4, ADCYAP1R1, AEBP1, AGT, APLNR, ALCAM, ALDH3A1, ALPI, ALPP, AMFR, ANXA1,
AQP1, ARG2, RHOA, ARSA, ATP1B2, ATP7B, DST, BTC, VPS51, CA2, CAPN2, CAPNS1, CAST, CASP7, CAT, RUNX2, KRIT1, CCNE1, CD8A, CD86, CD36, ENTPD1, ENTPD5, CD63, CDH1,
CDH2, CDK5, CDK7, CDK9, CDKN3, CDR1, CEBPD, CHD4, CKB, CLU, CLN3, CCR3, CNP, CPE, CRKL, CRMP1, CTAG1B, CTSD, CX3CR1, CYP19A1, DBI, DCN, GADD45A, DDIT3, DES,
DLD, DOCK1, DPYSL2, DRD5, HBEGF, DTX1, DUSP2, DYRK1A, E2F3, E2F5, ECT2, S1PR1, EDNRB, EEF1B2P2, EFNB3, EIF4E, EIF5A, ELF4, EPHA4, EPS8, ESR1, ETS1, ETS2, F2RL1, F10,
FAAH, FAP, FASN, FGF13, FHIT, FKBP5, FLT3, FMOD, FPR1, FRZB, FUT4, G6PC1, SLC37A4, XRCC6, GAB1, GAS6, GATA3, GFPT1, GLI3, GMFB, GPC1, GPI, PDIA3, GSR, GTF2H1,
HELLS, CFH, HLA-DRB1, HNRNPA2B1, HOXA@, HOXA10, HOXB2, HOXB3, HOXB7, HOXB8, HOXC6, HOXC10, HP, HPGD, HPR, HRAS, PRMT1, HTR7, IAPP, MRPL58, ID1, ID2, ID4, IGF2, IGFBP4,
RBPJ, IL13RA1, IL15, IRF3, IRF7, ISG20, ITGA2, ITGA7, ITGB1, ITGB4, KPNB1, LAG3, STMN1, LCN2, LDHA, LEPR, LIF, LRP1, LYN, MAGEA1, MC4R, CD46, ME1, MEFV, MGP,
KMT2A, CD200, MPG, MPL, NUDT1, MYT1, NAP1L1, NBN, NEDD8, NELL1, NEO1, NFATC1, NFIA, NGF, NGFR, NNMT, NOS1, YBX1, P2RX7, PRDX1, PAX5, PBX3, PDE1C, PDGFA, PFKM,
ABCB4, PHB1, SLC25A3, SERPINA1, PKD1, PLEK, PODXL, PPIA, SRGN, PRKD1, MAPK9, MAP2K1, MAP2K6, EIF2AK2, PROS1, KLK6, PTCH1, PTPN12, NECTIN1, RAC3, RANBP2, RAP1B, PLAAT4, RB1, KDM5A,
RECQL, REG1A, TRIM27, RFX1, SNORD15A, RPS6KB1, RPS15A, RRAD, RSU1, S100A9, S100A11, SAA1, SAT1, CCL3, CCL4, CCL8, CCL11, SDC1, SFRP4, SRSF1, SGTA, SHC1, SIAH1, SLC3A2, SLC5A5,
SLC9A1, SMARCA4, SMS, SNCA, FSCN1, SOX1, SOX3, SPAST, SPINT1, SPOCK1, ST14, SULT1A1, TACC1, TAT, HNF1A, TCF7, TRBV20OR9-2, CRIPTO, CRIPTO3, PRDX2, TERF1, TFAM, NR2F2, TGFBR1, TLR1,
TLR2, CLDN5, TPT1, TRAF6, HSP90B2P, CCT3, TRP-AGG2-6, UBE2N, SUMO1, UCN, UGCG, USP4, VCP, EZR, VWF, WIPF1, XPO1, XRCC1, ZFP36, DAP3, USP7, ST8SIA4, USP5, YEATS4, MIA,
AXIN1, AXIN2, FZD4, FZD6, H3C1, H3C4, H3C3, H3C6, H3C11, H3C8, H3C12, H3C10, RAD54L, GPR65, PIK3R3, MKNK1, PSMG1, PDE5A, PEA15, MBTPS1, TNFSF14, ADAM9, RIPK2, TNFRSF6B, TNFRSF11A,
TNFRSF10C, TRIM24, IQGAP1, HDAC3, H3C7, CLDN1, NMI, ARHGEF2, BUB3, LRRFIP1, AURKB, NOLC1, IL32, MSC, ADGRG1, ASIC3, SLIT2, AIM2, FHL5, ROCK2, NAPSA, TBPL1, CXCL14, BCAR1, EIF5B,
PCLAF, MVP, DPP3, PTPRU, TRAP1, OPTN, G3BP1, TENM1, SPRY1, SPRY2, PAK4, DLEU1, SEMA3A, TUBA1B, IRF9, RACK1, PIAS3, VAV3, ZBTB18, VAT1, SEMA3C, ATG7, AGR2, PDLIM5, IGF2BP2,
TNFSF13B, EBP, NFAT5, PLK4, PLK2, NEU3, PPP1R13L, MALT1, STIP1, METAP2, SLC27A3, GLIPR1, RIPK3, TENT4A, ADAMTS5, PTP4A3, FAM107A, TREH, ZHX1, VSIG4, ACOT7, TUSC2, ZHX2, MMRN1, RAB3GAP1,
SCAP, SNW1, PTGR1, SMG1, CIC, MPRIP, PLEKHM2, PHLPP1, CAMTA1, PHF3, MACF1, CLEC5A, BACE1, NUP62, ARHGEF26, CHTOP, FOXP1, BHLHE22, POLL, NOB1, UHRF1, RMC1, SMARCAL1, G0S2, RMDN1,
ING4, EGFL7, DCTN4, NUSAP1, CRLF3, AMOTL2, DCDC2, SIRT6, INPP5K, SHC3, ERRFI1, NLGN3, ELOVL2, MKS1, CEP55, NEIL3, DRAM1, MEG3, SAGE1, POMGNT1, CHD7, SYBU, NLRP2, HIF1AN, VPS11,
DIABLO, SLC2A4RG, RAD18, CHPT1, PDXP, SALL4, PREX1, ARHGAP21, CIP2A, SUGP1, CXCL16, MIIP, ADGRL4, HHIP, CPEB1, NDRG4, RTN4R, MARCKSL1, CHAC1, MAPKAP1, CAMKMT, L2HGDH, DHDDS, WLS, SPHKAP,
PPP1R2C, ACTL8, IMMP2L, MAGT1, MINDY4, RNF135, SNORD35B, PHF5A, RIOX2, SNORD14B, SNORD14C, SNORD14D, SNORD14E, MCM3AP-AS1, CYGB, LRG1, AGAP2, PRAP1, SPPL3, NMS, PRIMA1, RMDN2, MIR124-1HG, CRTC2, TET3,
FOXK1, CTAG1A, PTF1A, SHPRH, ASPM, SBF2-AS1, MGR3, ACTBL2, MIRLET7B, MIRLET7D, MIR122, MIR127, MIR130A, MIR132, MIR152, MIR17, MIR185, MIR190A, MIR191, MIR20A, MIR200C, MIR204, MIR211, MIR23A, MIR29C,
MIR30A, MIR30B, MIR34C, MIR96, MIR99A, PIM3, POTEKP, MIR328, MIR339, MIR373, MIR376A1, MIR378A, MIR425, MIR20B, MIR431, MIR491, MIR524, MIR503, MIR504, MIR486-1, POTEM, UCA1, H3P38, MIR574, MIR622,
MIR663A, POTEF, MIR671, MIR744, MIR873, MIR940, AGAP2-AS1, LOXL1-AS1, MIR3189, HOTAIRM1, BCL2L2-PABPN1, NAT2, AAVS1, ABO, ACACB, ACAT1, ASIC2, ACP1, ACP3, ADA, ADAM8, ADCYAP1, ADD3, GRK3, AGRP,
AGXT, AHCY, AHSG, AKR1B1, ALOX15, AMH, ANCR, BIRC5, APLP2, APOA1, APOA4, APOB, AQP8, AQP9, ARAF, ARF1, ARF4, ARG1, RHOC, ARHGAP1, BMAL1, ART1, ASPA, ATF1, ATF3,
ATP1A1, ATP1A3, ATP2A2, ATP5F1A, ALDH7A1, ATP5F1B, ATP7A, BAAT, BACH1, BAD, ADGRB3, BAK1, BCAT2, BCL2A1, BCL2L1, BCL3, OPN1SW, BCR, BDKRB1, BGN, CEACAM1, BMP1, BMPR1B, BMX, BNIP3L,
BTG1, SERPING1, C4BPA, C9, ZNHIT2, CAD, CALCA, CAMK2A, CAMK2B, CANX, CAPN1, CASP2, CASP5, CAV2, CBL, SERPINH1, CBR1, CBS, CCNA2, CCNG2, CCT6A, CD1C, CD3D, CD8B, CD14,
CD19, MS4A1, CD22, CD28, CD33, CD38, CD40LG, CD58, CD69, CD74, CDC25A, CDC25C, CDH5, CDH13, CDKN1C, CDO1, CDS1, CDSN, CDX2, CEBPA, CFTR, CEACAM3, CEACAM7, CHRM2, CHRM3,
CHUK, CISH, CLCN3, CLK2, TPP1, CLTC, CCR1, CCR6, CCR7, LTB4R, CNTF, COL4A1, COL4A3, COL17A1, COX5B, COX7A2, CP, CPB2, CLDN4, CPN1, CPN2, CPS1, CPT1A, CREBBP, CRH,
CRYZ, CSE1L, CSHL1, CSNK1E, CSNK2A1, CSNK2A2, CST3, CTAA1, CTBP1, CTH, CTNNA1, CTNND1, CTSG, CTSS, CUX1, CYB561, CYBB, CYC1, CYLD, CYP2A7, CYP2B6, CYP2E1, CYP4B1, CYP17A1, CYP27A1,
DAB1, DAPK1, DBH, DBN1, DBT, DCC, DCK, ACE, DDX3X, DDX6, DFFB, TIMM8A, DHPS, DIAPH1, DIO1, DIO2, DLG3, DLG4, DLX2, SARDH, DYNC1I1, DNM2, DPP4, SLC26A3, RCAN1,
DVL3, E2F2, E2F6, GPR183, ECE1, TYMP, ECHS1, LPAR1, EDN3, EFNA2, EFNB1, EFNB2, EIF4G2, SERPINB1, ELAVL1, ELK4, ELN, ENDOG, ENO1, ENO2, ENPEP, EP300, EPHB4, EPOR, ERCC2,
EREG, ERG, ESD, ETFA, ETV2, ETV4, F2, F9, FABP4, FABP5, FANCA, FBP1, FCGR2A, FCGRT, FDFT1, FDXR, FECH, FEN1, FER, FGF1, FGF5, FGF7, FGF9, FGFR2, FHL1,
FHL2, FOXD1, FOXC2, FLNB, FLNC, FLT4, FTH1, FTL, GAST, FYN, FZD2, GABPB1, GABRA1, B4GALNT1, GATA2, GCH1, GDF2, GGT7, GHRHR, GJA3, GCLC, GCLM, GLO1, GLUD1, GLUD2,
GML, GNAS, GNB3, GNRH1, GOLGA4, GOT1, GOT2, GPD1, GPM6B, CCR10, GPR26, GRK5, MKNK2, GPS2, GPX3, GRIA4, GRM2, GRM3, GRM4, GSTM1, GTF2H4, GUK1, GYPC, GZMB, HCFC1,
HDAC2, HDGF, HFE, HGFAC, NRG1, HIC1, HLA-B, MNX1, HLA-DPB1, HLA-DQA1, HLA-DQB1, HLA-DRA, HLA-E, HLA-F, HMGB2, HMGB3, HMOX2, NR4A1, FOXA1, HNF4A, HNRNPC, HNRNPL, HNRNPU, HOXA1, HOXA11,
HOXA13, HOXB@, HOXB1, HOXB4, HOXB5, HOXB6, HOXB9, HOXC9, HOXC11, HOXD10, HPCAL1, HRG, PRMT2, HSPA8, HSPD1, HSPG2, NDST1, IARS1, IGFBP6, IGHA1, IGSF1, IL1RN, IL5, IL7, IL7R,
IL11, TNFRSF9, IMPDH2, INPP5B, INSM1, INSR, EIF3E, IRF1, IRF5, ITGA2B, ITGA3, ITGA4, ITGA9, ITGAE, ITGB3, ITGB5, ITGB8, ITIH4, ITK, ANOS1, KCNH1, KCNJ3, KIF5B, KIF5C, KLRC3,
KNG1, KIF11, LAMA2, LAMA5, LAMB1, LAMC1, LAMP1, LASP1, LBR, LCN1, LCP2, LGALS3BP, LGALS8, LGALS9, LIFR, LIMK2, LMNA, LNPEP, LPA, LRP6, LSS, LTBP1, LTBR, TACSTD2, MXD1,
SMAD1, SMAD4, SMAD7, MAGEA2, MAGEA3, MAL, MAN2A1, MAOA, MAP1B, MAP2, MATK, MAZ, MBP, ME2, MEF2A, MAP3K1, MGAT1, MGAT5, CD99, CXCL9, MIP, MAP3K11, AFDN, MME, MMP7,
MMP13, MMP15, MMP16, MMP19, MPO, MPP1, MPST, MSMB, MSR1, MST1R, MSX1, MT1E, MTR, RNR2, MTRR, MTX1, MUC4, MMUT, MX2, MYB, MYBL2, MYBPH, MYH2, MYO1C, NAB2,
NAIP, NCK1, NDN, SEPTIN2, NEK2, NELL2, NEU1, NEUROD2, NFIB, NFKB2, NINJ1, NME1, NME2, NME3, NOP2, NOS3, NOTCH4, CCN3, NOVA1, PNP, NPAS2, NPPA, NPTX2, NRGN, NRL,
ROR2, NUCB2, NR4A2, OA3, OCA2, OCRL, ODC1, OLR1, OPCML, OPHN1, OPRL1, OPRM1, OXTR, P2RX4, PCSK6, PAFAH1B1, PAM, CNTN3, REG3A, PAX3, PAX7, PDCL, PCBP2, PCDH8, CDK18,
PCYT1A, PDE4A, PDE4D, PDK3, PDK4, ENPP2, PDPK1, SERPINF1, PFKFB2, PFKFB4, PFN1, PGAM1, SERPINB6, SERPINE2, SERPINI1, PIK3C2B, PIK3C3, PIK3R2, PIP4K2A, PITX1, PKD2, PLA2G4A, PLAGL1, PLCG1, PLD2,
PLEC, PLOD2, PLP2, PLXNA2, PNOC, POLR2F, PON2, POU1F1, POU2F1, PPIB, PPID, PPP1CA, PPP2R5E, PPP6C, PPT1, PRELP, PRKCE, PRKCG, PRKCZ, MAPK11, MAP2K3, PRL, PRLR, PRODH, PRPS1,
RELN, PSAP, PSD, PSG2, PSMB4, PSMB8, PSMB9, PSMC6, PSMD12, TAS2R38, PTGDS, PTGFRN, PTGS1, PTHLH, PTPN1, PTPN2, PTPN3, PTPN6, PTPN14, PTPRC, PTPRF, PTPRZ2, PXN, RAB3A, RAB13,
RAC2, RAD51B, RAN, RAP1A, RARA, RARG, RARRES1, RARRES2, RASA1, RASGRF1, RBBP4, RDX, RELB, REN, UPF1, DPF2, REV3L, RFC4, RGR, RPA1, RPL3, RPL5, RPL8, RPL17, RPL35A,
RPL36A, RPS2, RPS3, RPS11, RPS15, RRBP1, RTKN, SORT1, S100A6, S100A8, SAG, SALL2, SAI1, TSPAN31, SCNN1A, SCO1, SRL, CCL13, CCL18, CCL20, CCL21, CXCL6, CXCL11, SDC2, SDHA,
SEL1L, SELPLG, SETMAR, SFRP1, SFRP2, SRSF3, SCG5, ITSN1, SH3GL3, SHH, ST6GAL1, ST8SIA1, PMEL, SIM2, SIX3, SLAMF1, SLC1A1, SLC1A3, SLC1A5, SLC3A1, SLC4A1, SLC5A2, SLC6A8, SLC8A2, SLC7A4,
SLC12A3, SLC12A4, SLC18A1, SLC20A1, SLC22A5, SLN, SMARCA1, SMARCA2, SMO, SNAPC2, SNRPB, SNRPN, SOS2, SOX5, SP100, SPAG4, SPTA1, SRI, SREBF2, SRPK1, SRY, ITPRID2, SST, ST2, STAT2,
STK11, STX1A, ABCC8, SYK, SYN1, SYP, MAP3K7, TAP1, TAPBP, CNTN2, TBP, TBX2, TCF4, TCF3, TCN2, TCP1, PPP1R11, TDO2, TEAD4, TERF2, TFDP1, TFF3, TFR2, THOP1, THY1,
TIMP4, TK1, TKT, TLE1, TLR3, NR2E1, TSPAN7, TSPAN8, TMPO, TMSB4X, TNFRSF1B, TOP2B, TPD52, TPD52L2, TPI1, TPM3, TPR, CRISP2, NR2C2, HSP90B1, TRAF1, TRE-TTC3-1, TRH, TRIP6, TRPC3,
TRPC6, TSC2, TTC4, TUB, TNFSF4, TYK2, TYR, TYROBP, TYRP1, UBE2I, UGDH, UGP2, UNG, UROS, USF1, UTRN, KDM6A, VCL, VEGFB, VGF, VIPR1, VRK1, VSNL1, WAS, WNT2,
WNT6, WNT7B, WNT10B, YWHAG, YWHAZ, CNBP, ZNF22, ZBTB35, ZBTB16, RNF112, ZNF207, ZNF217, ZYX, PRDM2, BTG2, DEK, KAT6A, CCDC6, SLC25A16, ADAM12, COIL, AKAP1, DPF1, MLRL, BAS,
ESS2, SMC1A, H4C9, CDC7, H4C1, H4C4, H4C6, H4C12, H4C11, H4C3, H4C8, H4C2, H4C5, H4C13, H4C14, MAD1L1, SPARCL1, NR0B2, CUL1, FOXN1, CDC42BPA, PARG, ITGA10, DGKZ, API5,
CDC14B, DEGS1, DENR, KHSRP, CASK, PLPP1, PLPP3, STC2, DCHS1, NUMB, TNKS, IRS2, EIF3A, VAMP8, ADAM19, RNMT, TNFSF13, TNFSF12, ADAM23, CD164, FADD, DLK1, TNFRSF10A, SUCLG1, CDKL1,
NRP2, CCN4, ALKBH1, TSC22D1, ASAP2, PER3, SYNJ1, IER3, SYNJ2, VNN2, KYNU, BTRC, USP13, PLOD3, TRPA1, CH25H, PKD2L1, CCRL2, UBA3, SPAG9, SLC7A7, SYT7, DIRAS3, PKMYT1, SART1,
USP10, USP8, FCGR2C, INA, PDLIM1, AIFM1, CBFA2T2, NEURL1, EXO1, DGKI, TMSB10, MYOM2, HACD1, DLGAP1, NOG, MAPKAPK2, STK17A, PIWIL1, GPR37L1, GPR55, SOCS6, NREP, TRIP4, TGM5, KL,
ADIPOQ, SLC22A8, RECQL4, FADS2, NCR2, NCR1, QKI, MAP4K4, EIF2AK3, ARHGEF6, EIF4E2, CABP1, ADAMTS4, ADAMTS1, TMEM59, POLR1C, TP53I3, NCOR2, TRAF4, KLK4, MICAL2, PHF14, ESPL1, ST18, ULK2,
SEMA3E, DOCK4, EIF4A3, PIEZO1, DLGAP5, MTSS1, RB1CC1, SPATA2, ARHGEF11, TRIM14, GAB2, CEP350, SNAP91, UBAP2L, ARNT2, KIF14, USP3, NR1D2, HNRNPDL, PTBP3, SCO2, HDAC5, PDCD6IP, PDCD6, FRAT1,
CHAF1A, PARP3, ABCC5, DNM1L, ACTR3, PPIF, ARL4C, PDIA6, CEBPZ, ATP6AP2, RNF41, CALCRL, MPZL2, MSLN, SPRY3, ABCC4, RAMP3, TFG, TUBB4A, DLC1, MYL9, TUBGCP3, RBM14, C1D, MCRS1,
LRRN2, HAX1, GPNMB, FST, EIF3M, HOXB13, CAP1, CREB3, SEMA6B, KAT5, HYOU1, IPO8, RNASEH2A, ANP32B, PROCR, ARFGEF2, ARFGEF1, CCT7, CCT2, SORBS1, MXD4, TXNIP, RASL10A, IGF2BP1, IGF2BP3,
CELF2, CTCF, CD226, CCT8, TCFL5, MAP3K2, CHL1, GIPC1, TRAF3IP2, ZMYND11, SEPTIN9, GJB6, TUBGCP2, CYP46A1, SMR3B, MRPS30, PPARGC1A, BRD8, PAPOLA, RAB40B, COPS6, SLC38A3, TLK2, KDELR2, ADRM1,
DEPP1, TRIOBP, CD160, KIF3A, PSIP1, FZD10, POLG2, KLF8, PDAP1, CBX3, CHSY1, CILK1, CD93, ATF6, SIRT2, ELL2, DKK1, CCT5, TPX2, KDM2A, DAAM1, WDTC1, SWAP70, ARHGAP26, MAST2,
SSPOP, STAB1, DIP2A, RCOR1, ATG4B, JMJD6, SULF1, PLCB1, ATMIN, SIN3B, NEDD4L, SYNM, SYNE1, DOCK9, HAUS5, PPP1R13B, PUM2, TNS2, SIRT5, RYBP, TARDBP, HARS2, ANGPTL2, CBX6, TRAM1,
SEC61G, TNFRSF13B, SRRM2, SEC14L2, MAPK8IP2, ATP6V0A2, WBP2, LPAR3, RIGI, PATZ1, DAPK2, LY96, PPP1R15A, SMPX, SH3BP4, SGK3, CADM1, BCL2L13, KIF4A, RASGRP3, HECTD1, PRKD2, MPC2, MYRIP, RWDD3,
ADGRA2, ULK3, SNED1, CHD5, DNM3, RAI14, ZBTB20, PHF19, DGCR5, TSPAN17, FBXO3, NUPR1, PLEK2, SNORD48, RNU6-1, RANBP6, HBP1, PABPC1, NOX1, B3GAT1, EIF2AK1, INTU, AGO2, SIGLEC9, IL17B,
SERP1, HPLH1, RND1, RBMS3, ANGPTL3, UBE2S, RABGEF1, APOBEC3C, CDH19, TRBV9, TRIB2, RGCC, HIPK2, CTNNA3, ICOS, HILPDA, CERS2, PSAT1, RHOD, ERVW-1, TAX1BP3, DELEC1, IL20, ASAP1, F11R,
STMN3, PI15, NDUFA13, JPT1, HERC5, MZB1, GOLM1, SLC15A3, SLC25A37, ERVH-4, CHST15, ZMYND10, ANGPT4, CSAD, LCMT1, IL23A, HDAC7, TRMT6, RASD1, STYXL1, CYB5R2, ERAP1, STK26, MAP3K20, SIX4,
GALNT7, LRP1B, S1PR5, DUOX1, GSAP, NANS, TREM2, SOX18, TERF2IP, RIN2, ATAD2B, KRT20, ADAMTSL4, CCHCR1, EGLN1, RBFOX1, OTUD4, IL17RD, TRIM44, PPP1R12C, TRIT1, DYM, RPP25, FOCAD, ULK4,
TESC, TUG1, PID1, EPN3, SLC52A1, FEZF2, ANO1, AGGF1, HEATR1, MTPAP, APPL2, ATAD3A, STEAP3, ADI1, IMP3, ZNF654, SLC39A9, LAPTM4B, HJURP, PI4K2A, TMEM176A, ASIC4, CDCA7L, ZCCHC8, BTBD2,
NSUN5, WDR11, HHAT, AP5M1, TDP1, RIOK2, BEX1, DEFB103B, ACSS2, CMAS, RCC2, SULF2, PDGFC, LRRC8A, GKN1, SLC7A10, PRMT8, EIF5A2, POLE4, MUC13, RETN, DPYSL5, PNO1, DHX33, PMEPA1,
AKR1B10, SLC17A7, AVEN, RAB25, CD248, PLXDC1, SLURP1, ZMIZ1, MCOLN1, GFOD3P, VANGL2, AICDA, SCYL1, BIRC6, REXO1, GPR158, SRGAP1, PCDH10, ISLR2, TSHZ3, STIM2, ANKRD36B, MARK4, POLD4, C6orf47,
PTBP2, PLEKHB1, DLGAP3, IL22RA1, RXFP1, LGR6, TGIF2, SAV1, NIF3L1, RINT1, BCAN, RNF123, ELMO2, TNN, SAMSN1, TNMD, TINAGL1, IFIH1, KIF9, PJA1, ROBO3, TENT4B, ARHGEF28, SOX17, NFKBIZ,
SIL1, TMEM168, TNS3, CREB3L2, FNDC3B, GINS3, NIBAN2, NT5DC2, MRPL41, GATM, WNK2, MRPS34, DUSP26, GGCT, AHNAK, ATG9A, CARD14, TRIM48, MMP28, FA2H, BRCC3, BHLHE41, NOX5, ULBP3, TCTN1,
GALNT14, DYNC2H1, VTCN1, RTL10, RIOX1, ZFHX4, SLTM, NHEJ1, LINC00115, BAALC, ACTR5, NAA25, PANK2, ORAI2, TRIM45, HSD3B7, CPEB4, ULBP1, DNAJC5, TTYH3, ZNF436, CFHR5, HM13, SLC38A1, VOPP1,
TRIM11, NECTIN4, DEFB126, DIAPH3, MAP1LC3B, NUAK2, VANGL1, SPRY4, MED25, EMC6, MXD3, DOHH, SOX7, FERMT3, CRISPLD2, TLCD3B, RIOK1, ITCH, USP26, ANGPTL6, KLF16, CCDC8, TMPRSS13, EVA1A, KAT8,
PPP1R1B, USP48, MAF1, RHBDD1, HSDL2, ING5, PHF6, BRMS1L, AKT1S1, PHYHIPL, HOPX, MAK16, MAP1LC3A, SPZ1, ADGRE3, GLIS2, KDM2B, PCGF1, FOXD2-AS1, RSPO3, AJUBA, SNHG7, ALG2, NKD1, RHPN2,
DOCK7, GFM1, LMLN, DUOXA1, PYGO2, PLXNA4, SLFN11, NLRP12, NEK9, SCGB3A1, SLC38A5, MARCHF9, IGSF8, FOXP2, SAT2, CYTOR, MTFR2, CMTM1, LINC00313, TRIM9, TIRAP, ELFN2, C1QTNF1, TSGA13, VASN,
TRMT61A, CTHRC1, BATF2, THEM4, MRGPRX3, MRGPRX4, ANTXR2, H4C16, ALKBH2, LGMNP1, NAA30, CMTM3, MSI2, CPT1C, PLK5, UHMK1, CIMAP3, TMEM18, FBLN7, NEU4, RBM45, ZFP42, IL31RA, EGFLAM, GPR151,
TAAR1, TMEM71, UPRT, GATA5, CTCFL, RSS, ROMO1, VTI1A, PIWIL4, IL34, APCDD1, DIRAS1, PPP1R1C, CREBRF, ABCA13, FBXO16, SLC7A13, PRUNE2, SLFN5, OXER1, RNF168, SGMS2, ZNF596, XAGE3, ANO6,
TXLNA, APOBEC3A, PDE12, TIGIT, CMYA5, PRSS55, FOLH1B, SKA1, HEPACAM, KDM1B, GPRC6A, SLC35F1, SEMA3D, EBF3, IGFBP7-AS1, MCOLN2, GK5, ANKS4B, NCR3, SGMS1, MRGPRX1, LINC01579, LOC283731, NEK8, CXCL17,
EMC10, MIR7-3HG, LINC00663, MIF-AS1, STPG4, TUSC7, EPHA6, HOXA-AS2, SNHG15, TUSC1, TRIM59, CELIAC2, SNAI3, HSR, STING1, RSPO2, FREM2, ZFP57, H3P44, SOX2-OT, ANKDD1A, NUP43, FOXD4L4, ASPG, LINC01116,
LHFPL3, LINC-PINT, CEP85L, C12orf75, TIPE3, C1QTNF8, SMIM10L2A, BCAR4, LINC01446, SOHLH1, WDFY3-AS2, ERVFRD-1, MIRLET7C, MIRLET7E, MIRLET7G, MIR125B2, MIR128-1, MIR129-1, MIR129-2, MIR130B, MIR136, MIR140, MIR15B, MIR181A2, MIR184,
MIR193A, MIR198, MIR19A, MIR200A, MIR200B, MIR206, MIR212, MIR214, MIR215, MIR217, MIR22, MIR23B, MIR25, MIR301A, MIR30C1, MIR30C2, MIR30E, MIR320A, MIR93, MIR98, TNFSF12-TNFSF13, CCL3L3, DEFB103A, EIF2AK4, MIAT,
AQP7P3, VN1R17P, GPR166P, MIR133B, MIR302B, MIR302D, MIR342, ERVK-7, MIR375, MIR377, MIR379, MIR381, MIR422A, CLEC18B, MIR429, MIR448, MIR449A, H4C15, MIR363, MIR409, MIR490, MIR432, MIR495, MIR193B, MIR497,
MIR520A, MIR520B, MIR518B, MIR519D, MIR517C, MIR500A, MIR505, MIR506, HAS2-AS1, ERVK-8, MIR455, LEF1-AS1, CRNDE, WIPF3, SMIM10L2B, LINC02604, NORAD, LINC00273, SCFV, SNHG20, MIR542, SNORD76, MIR559, MIR562, MIR564,
MIR576, MIR579, MIR582, MIR589, MIR590, MIR592, MIR595, MIR598, MIR603, MIR605, MIR608, MIR610, MIR612, MIR613, MIR615, MIR627, MIR630, MIR641, MIR92B, MIR652, MIR656, NAIPP2, NBAT1, CCR2, SNHG9,
LUZP6, MIR758, MIR767, MIR802, RNA18SN5, MIMT1, MIR300, MIR876, MIR877, MIR374B, MIR708, MIR885, MIR543, MIR297, KIR2DS2, NBPF10, CD24, MIR1224, MIR1225, MFT2, MIR513C, MIR1468, MIR1275, MIR1288, MIR1246,
MIR1270, MIR1271, MIR1238, MIR1179, MIR1908, MIR4284, MIR3666, MIR3908, GAPLINC, LOC100505909, LINC00645, TRG-AS1, LINC01132, ADAMTS9-AS2, MICA, EGFR-AS1, RPL17-C18orf32, ERVK-10, ERVK-9, ERVK-21, MIR4516, MIR4484, MIR4758, MIR4443, MIR4429,
PCAT1, HIF1A-AS1, ERVK-18, ERVK-25, ERVK-24, HOXB-AS1, LINC-ROR, APOBEC3A_B, COMETT, SAMMSON, HMMR-AS1, UBE2R2-AS1, MIR6798, SIK1B, TPTEP2-CSNK1E, PERCC1, CERNA3, ERVK-19, FOXD1-AS1, RN7SL263P, LINC02605, H3P30, H3P42, H3P5

Disease: Glioblastoma Multiforme
UMLS: C1621958
